Organism: Homo sapiens
Source: Enrichr library Rummagene kinases
Set type: gene sets mined from supplementary tables of open-access papers
Resource: https://rummagene.com/

Genes (21):
- BRD3 (bromodomain containing 3)
- TSPEAR (thrombospondin type laminin G domain and EAR repeats)
- RASGRF1 (Ras protein specific guanine nucleotide releasing factor 1)
- AREL1 (apoptosis resistant E3 ubiquitin protein ligase 1)
- FILIP1L (filamin A interacting protein 1 like)
- SYT9 (synaptotagmin 9)
- ZBTB26 (zinc finger and BTB domain containing 26)
- NAGA (alpha-N-acetylgalactosaminidase)
- CENPI (centromere protein I)
- DIP2A (DIP2 acetate--CoA ligase A)
- IDH1 (isocitrate dehydrogenase (NADP(+)) 1)
- GOLGA3 (golgin A3)
- CFAP251 (cilia and flagella associated protein 251)
- ZNF398 (zinc finger protein 398)
- SNX19 (sorting nexin 19)
- ABCC4 (ATP binding cassette subfamily C member 4 (PEL blood group))
- LKAAEAR1 (LKAAEAR motif containing 1)
- IL16 (interleukin 16)
- NDUFS4 (NADH:ubiquinone oxidoreductase subunit S4)
- LPGAT1 (lysophosphatidylglycerol acyltransferase 1)
- SYNJ2 (synaptojanin 2)

Gene set: PMC3470785-NIHMS377161-supplement-12.pdf-926-FGFR4 FGFR4
Study: PMC3470785
